Gene list: signal transduction involved in mitotic cell cycle checkpoint
Species: Homo sapiens
Database: Harmonizome dataset GO Biological Process Annotations
Description: A signal transduction process that contributes to a mitotic cell cycle checkpoint. (Gene Ontology, GO_0072413)
Link: http://amigo.geneontology.org/amigo/term/GO:0072413
Set type: biological process
Association: gene-biological process associations from curated gene annotations
Measurement: association by literature curation

Genes (66):
ATM CASP2 CDK2 CDKN1A CDKN1B CHEK2 COP1 CRADD GML GTSE1 MDM2 MUC1 PIDD1 PML PRKDC PSMA1 PSMA2 PSMA3 PSMA4 PSMA5 PSMA6 PSMA7 PSMA8 PSMB1 PSMB10
PSMB11 PSMB2 PSMB3 PSMB4 PSMB5 PSMB6 PSMB7 PSMB8 PSMB9 PSMC1 PSMC2 PSMC3 PSMC4 PSMC5 PSMC6 PSMD1 PSMD10 PSMD11 PSMD12 PSMD13 PSMD14 PSMD2 PSMD3 PSMD4 PSMD5
PSMD6 PSMD7 PSMD8 PSMD9 PSME1 PSME2 PSME3 PSME4 PSMF1 RPS27A SOX4 TP53 TRIAP1 UBA52 UBB UBC
